Set: Strudwick Syndrome
Species: Homo sapiens
Database: Harmonizome dataset DisGeNET Gene-Disease Associations
Link: https://www.disgenet.org/browser/0/1/0/C0700635
Set type: disease
Association: gene-disease associations curated from genetic association studies
Measurement: genetic association by data aggregation from genome-wide association and other genetic association studies

Genes (16):
COL10A1, MAPT, MMP13, PAM16, TARDBP, CFAP410, TRPV4, PCYT1A, FN1, COL2A1, LBR, GPX4, EFL1, ACP5, TONSL, TRIP11
